# ZFX (zinc finger protein X-linked)

Organism: Homo sapiens
Source: DoRothEA
Confidence scale: A (highest, curated) to E (lowest, predicted from motifs or co-expression)

Confidence C, positive mode of regulation (54):
NUP210, CARS2, ADD1, KLHL21, MAN2A2, ERBIN, MRPL36, MYO1C, ATG16L2, NELFA, UBE2D3, UBXN2A, DERL2, USF2, FBXL5, PHF12, ZMYND8, PUM2, HNRNPF, NSD2, SMAD2, ASH2L, TENT4A, RBM33, ZNF143,
DDX6, USP37, CELF1, POGK, DGCR8, GABPA, SETD5, MSH6, MCM7, QRICH1, CDK13, NIPBL, NAA38, PCGF5, RNF4, TEAD3, SEC22C, ZBTB7A, CREB1, IFRD1, RPL22, FCHSD2, ANP32B, CGGBP1, ARID1B,
SMCHD1, MYADM, HHEX, ZNF398
